microRNA set: regulation of muscle system process (GO:0090257)
Species: Homo sapiens
Database: miEAA, GO Annotations indirect mature

microRNAs (29):
hsa-miR-574-5p, hsa-miR-155-5p, hsa-miR-4446-5p, hsa-miR-3973, hsa-miR-561-3p, hsa-miR-567, hsa-miR-6867-5p, hsa-miR-6818-5p, hsa-miR-511-3p, hsa-miR-31-5p, hsa-miR-223-5p, hsa-miR-19b-1-5p, hsa-miR-2052, hsa-miR-520g-3p, hsa-miR-5010-3p, hsa-let-7b-5p, hsa-miR-19a-5p, hsa-miR-297, hsa-miR-21-5p, hsa-miR-6499-3p, hsa-miR-9-3p, hsa-miR-8068, hsa-miR-520h, hsa-miR-16-5p, hsa-miR-4455,
hsa-miR-2113, hsa-miR-147a, hsa-miR-19b-2-5p, hsa-miR-186-3p
